# PMC7471622-mmc5.xlsx-down With Age Toddler adult-Unnamed 1

Organism: Homo sapiens
Source: Enrichr library Rummagene signatures
Set type: gene sets mined from supplementary tables of open-access papers
Resource: https://rummagene.com/

Labelled down (66):
- ACTA2 (actin alpha 2, smooth muscle)
- ADCY5 (adenylate cyclase 5)
- AEBP1 (AE binding protein 1)
- ARHGDIB (Rho GDP dissociation inhibitor beta)
- B2M (beta-2-microglobulin)
- C3 (complement C3)
- CDH11 (cadherin 11)
- CFB (complement factor B)
- CLEC11A (C-type lectin domain containing 11A)
- COL16A1 (collagen type XVI alpha 1 chain)
- COL1A2 (collagen type I alpha 2 chain)
- CRYAB (crystallin alpha B)
- CTSB (cathepsin B)
- CTSS (cathepsin S)
- CXCL1 (C-X-C motif chemokine ligand 1)
- CXCL2 (C-X-C motif chemokine ligand 2)
- CXCL3 (C-X-C motif chemokine ligand 3)
- DBI (diazepam binding inhibitor, acyl-CoA binding protein)
- DCN (decorin)
- ELF3 (E74 like ETS transcription factor 3)
- EMP1 (epithelial membrane protein 1)
- EXT1 (exostosin glycosyltransferase 1)
- FTH1 (ferritin heavy chain 1)
- GBP1 (guanylate binding protein 1)
- GBP2 (guanylate binding protein 2)
- GBP3 (guanylate binding protein 3)
- GPX4 (glutathione peroxidase 4)
- IFIT3 (interferon induced protein with tetratricopeptide repeats 3)
- IGF2 (insulin like growth factor 2)
- IL17RB (interleukin 17 receptor B)
- INSR (insulin receptor)
- ITGA5 (integrin subunit alpha 5)
- JAG1 (jagged canonical Notch ligand 1)
- JUNB (JunB proto-oncogene, AP-1 transcription factor subunit)
- LAMB3 (laminin subunit beta 3)
- LAMC2 (laminin subunit gamma 2)
- LCN2 (lipocalin 2)
- MARCKSL1 (MARCKS like 1)
- MGST1 (microsomal glutathione S-transferase 1)
- MMP10 (matrix metallopeptidase 10)
- MMP14 (matrix metallopeptidase 14)
- MMP2 (matrix metallopeptidase 2)
- NFKB1 (nuclear factor kappa B subunit 1)
- NFKB2 (nuclear factor kappa B subunit 2)
- NFKBIA (NFKB inhibitor alpha)
- NQO1 (NAD(P)H quinone dehydrogenase 1)
- PLAU (plasminogen activator, urokinase)
- PLXNB2 (plexin B2)
- RELB (RELB proto-oncogene, NF-kB subunit)
- RHOB (ras homolog family member B)
- RND3 (Rho family GTPase 3)
- RNF31 (ring finger protein 31)
- RPS13 (ribosomal protein S13)
- RPS3 (ribosomal protein S3)
- SERPINB2 (serpin family B member 2)
- SERPINB8 (serpin family B member 8)
- SQSTM1 (sequestosome 1)
- TAGLN (transgelin)
- TAPBP (TAP binding protein)
- TGFBR2 (transforming growth factor beta receptor 2)
- THBS2 (thrombospondin 2)
- TM4SF1 (transmembrane 4 L six family member 1)
- TNC (tenascin C)
- TNFAIP3 (TNF alpha induced protein 3)
- WLS (Wnt ligand secretion mediator)
- WNT5A (Wnt family member 5A)

Study: PMC7471622
